Organism: Mus musculus
Source: Enrichr library TargetScan microRNA 2017
Set type: predicted targets of a microRNA
Resource: http://www.targetscan.org/

Genes (555):
Ndp, Arpc1a, Fam81a, Rnf40, Ntng1, Mturn, Rdx, Abtb3, Mbd6, Zfp775, Me1, Pan2, Sla2, Kmt2a, Casc3, Vdr, Cmklr1, Slc12a4, Taok1, Il17rd, Hnmt, Tnni3k, Cnot6l, Cap1, Mapk9,
Cers3, Pdgfa, Zc3h18, Chst8, Fbrsl1, TRL-AAG2-3, Wdr91, Tmem126b, Csnk1d, Cacnb4, Polr3h, Dcaf8, Bdkrb2, Zfp202, Cacna1e, Slc22a23, Gucy1b1, Rgs16, Nrm, Wdr43, C3ORF35, Clock, Dusp8, Ube2h, MSANTD3-TMEFF1,
Tet3, Pmepa1, C18ORF25, Slc30a9, Golga1, Setbp1, St6galnac3, Fgfr1op2, Dync1h1, Aldh1b1, Mcmbp, Klhl24, Sptlc2, Ccdc93, Akt3, Atxn2l, Acbd5, Sfrp1, Slc2a13, Vapb, Swap70, Nostrin, Frmd4b, Col19a1, Ypel2,
Nhlrc3, Tmbim6, Lypd1, Rbfox2, Garem2, Pla2g2f, Ccdc86, Cited4, Ppp1r10, Gpr55, Spart, Marchf4, Atp8b2, DCANP1, Chmp4b, Spry4, Zcchc2, Kat6a, Tcf3, Otud4, Nsl1, Sidt1, Bcl2l1, Rnd1, Mad2l1,
Cldn12, Spag9, Gpatch3, Lonrf1, ZNF362, Vsig10l, Brwd1, Lacc1, Il6ra, Zcchc14, T, Armc2, Igsf3, Snrk, Tgfbr3, Smyd5, Slc24a4, Adamts17, Fzd4, Usp42, Ferry3, CCDC140, Adamts9, Blmh, Fubp3,
Emsy, Nkd1, Msi1, Tmem158, Scn5a, Mapk12, Atp10a, Saysd1, Ascc3, Otop2, Cux2, C21ORF62, Mxi1, Nid2, Scd1, Nanos1, Kdm6b, Atxn7l3, Cc2d1b, Loxl4, Plcb1, Zfp691, Kcng4, Flt1, Rps6ka2,
Smpd3, Cacng4, Pgm2l1, Tmeff1, Trib2, Tacc1, Cox15, E2f3, Rgs1, Ctsz, Pawr, Il21r, Iqce, Ppp1cb, Smad3, mt-Tp, Crim1, Rnf185, Atp1a2, Sox9, Iffo2, Pea15a, Myo19, Rnf183, Gpr26,
U2surp, Spsb4, Ogt, Crkl, Usp46, Tspan7, Crebzf, Traf1, Rhbdf2, Rab11fip4, Siglec1, Pml, Mgat4a, FPGT-TNNI3K, Asb7, Tmem37, Acss1, Zfp3, Arhgap21, Pcsk5, C20ORF203, C6ORF89, Icmt, Ucma, Pitpnm2,
Ip6k1, Mbtd1, Arhgap28, Tmem145, ZNF286B, Map3k9, Pear1, Arhgdia, Mbnl3, Ash1l, Pdxk, Sh3pxd2a, Rwdd3, Pmp22, Pex12, Klhl32, Ubac2, Notch1, Txnl4b, Tgm3, Grm4, Sanbr, Rimkla, Foxn3, Efr3b,
Acaca, Nadk2, Hoxb3, Rmnd5a, Slc39a8, Ldb1, Celf6, Mtr, Per1, Xxylt1, Alg9, Pdlim4, Ccdc25, Max, Amigo2, Dicer1, Celsr2, Vav2, Ptges, Ruvbl1, Osbp2, Inpp5k, Ephb2, C16ORF92, Tspan5,
Barx2, Slc4a1, Tnnc2, Ffar3, Igf1r, Epha7, Zfp827, Mlf2, Tgif1, Celf2, Churc1, Bicd2, Stum, Tbx15, Rab35, Dcaf5, Spryd3, Ulk1, Phka2, Cacna1d, Col26a1, Sertm1, Ccnd2, Mgme1, Slc9d1,
Sobp, C8ORF58, Sox8, Trim65, Mllt6, S100z, Serping1, Hmg20a, Mcm3ap, Ksr2, Grm1, Kpna4, Ap1g1, Gcnt2, Klhdc7b, Myo5b, ZNF286A, Agap3, Spink2, Frmd4a, Chd5, Vav3, Tshz2, Batf2, Chkb,
Atcay, Tmem43, Gcnt1, Ncoa3, Gosr2, Lin28a, Tshz1, Hdc, Dock5, Slc46a1, Midn, Elfn2, Gas1, Hspa12a, Vps4a, Trim25, Ptger3, Csgalnact1, Secisbp2l, Ptafr, Plekhm2, Eepd1, Atm, Ptgis, Taf1,
Abl2, Gdnf, Glul, Csrnp3, Ifit2, Trim63, Heg1, Basp1, Lamp2, Bak1, Phlda3, Scn8a, Ocrl, Grpr, Neurl1b, Srcin1, Gxylt1, Spata13, Rpl29, Zwint, Foxa2, Hnrnpa0, Amph, Pax7, Camk2a,
Ggnbp2, Ttyh3, Flnb, Synpo2, Rflnb, Mex3a, Apbb2, Gstm4, Dcun1d5, Ark2c, Ppm1a, Tmod1, Arhgef40, Srrm3, Prdm15, Cplx2, Hira, Wbp1l, Rgs12, Gart, Pdik1l, Tmem117, Nod1, Gmip, Ptprt,
Pten, Thnsl1, Ak2, Ppp2r1b, Pcyt1b, C5ORF51, Snapc2, Nfkbil1, Cry2, Tbc1d2b, Lsg1, Plxnb2, Nfib, Zfp652, Zfp641, Leap2, Syf2, Aldh1a3, Kansl2, Tcf21, Susd6, Ajap1, Unc5b, Aqp2, Slc7a1,
Zscan29, Rnf144b, 2900026A02Rik, Ltn1, Adgrb3, Emc8, Gdap1, Impact, Stub1, Tbc1d23, Cav3, Prrt1, Tstd2, Klk9, Nxf1, Kif5c, Spred2, Ntn1, Faf2, Tdrkh, Plce1, Dlg1, Napg, Gpc6, Akap11,
Rps6kl1, Ensa, Gria4, C3ORF58, ZNF780B, Kcna6, Ppp1r3d, Phox2b, Pou2af1, B3galnt1, Septin5, Dnal1, Sart3, Ffar4, Rab3ip, Rbfox3, Skap2, Rnf180, Scarf1, Rab13, Ppih, Tfec, Clrn1, Rela, Irf2,
Ralgps1, C5ORF47, Wipf1, Slc12a3, Pou2f1, Dnajc27, Srgap2, Cavin1, Sipa1l2, R3hdm2, Blcap, Kbtbd8, Csrnp1, Megf8, Ebi3, Kndc1, Trim9, Galm, Gnrhr, Otulinl, Lima1, Rnf44, Oaf, Hdlbp, Amotl1,
Cxcl9, Bcl7a, Plekhb1, Grik5, Pard6b, Trib1, Krt4, Ino80c, Bcl6b, SGO2, P2rx4, Cebpg, Wasl, Impa2, Kcnma1, Acvr2b, CLLU1, Ahi1, Khnyn, Reg4, Tmem87a, Pip4k2b, Tcf7, Lifr, Fcrl1,
Ptpn21, Fam149a, Sv2b, Faxc, Trdmt1, Jaml, Gramd4, Ubr2, Pacsin2, Bfsp2, Mbnl2, Nwd2, Ubfd1, Tfam, Dgke, Cyb5r3, Peli1, Usp2, Sin3b, Ets1, Rnf125, Ncoa5, Trmt1l, Cpeb3, Speg,
Foxj3, Lsm5, Sel1l3, Als2cl, Pakap, Plxnd1, Vamp1, Efna4, Tnfaip8, Hs3st2, Kcnip2, Caln1, Sgms1, Gga2, Kirrel1, Slc12a5, Gsap, Gabra1, Slc19a2, Jmy, Il11ra1, Lrp8, Tlr8, Peg10, Agpat4,
Stxbp5, Kcnc1, Agap1, C6ORF106, Mnt

Gene list: mmu-miR-340-3p
